# GK

Organism: Homo sapiens
Source: Enrichr library BioPlex 2017
Set type: proteins that physically interact with the named protein or belong to its complex
Resource: http://bioplex.hms.harvard.edu/

Genes (27):
APLNR APOD AZGP1 CD70 CHRM4 FCGR3A FPR2 GHITM GK3 HBB IL13RA2 MUC20 PDCD1 PMEL PTGIR RSPRY1 SCGB1D2 SLC22A6 SLC2A12 SLC5A8 SLC60A1 SYP TNF UBP1 VSIG1
VSIG4 VSIG8
